3-(2-aminopropyl)-1H-indol-5-ol
Homo sapiens, DSigDB

Evidence: PubChem bioassay activity

Targets (9):
- HTR1F (5-hydroxytryptamine receptor 1F)
- HTR4 (5-hydroxytryptamine receptor 4)
- GLS (glutaminase): Potency 0.7943 uM
- HTR2C (5-hydroxytryptamine receptor 2C)
- HTR1E (5-hydroxytryptamine receptor 1E)
- HTR2A (5-hydroxytryptamine receptor 2A)
- HTR2B (5-hydroxytryptamine receptor 2B)
- ARSA (arylsulfatase A): Potency 9.5283 uM
- HTR1D (5-hydroxytryptamine receptor 1D)
